GO term: mitochondrial large ribosomal subunit binding
Species: Homo sapiens
Database: Gene Ontology annotations
Description: Binding to a mitochondrial large ribosomal subunit.
Identifier: GO:0140978
Synonyms: mitochondrial ribosomal large subunit binding
Parent terms: is a ribosomal large subunit binding; is a mitochondrial ribosome binding
Aspect: molecular function
Evidence codes: IBA biological aspect of ancestor; IDA direct assay; IMP mutant phenotype

Genes annotated directly (11):
- GTPBP10 (GTP binding protein 10): enables, IDA PMID:30321378
- GTPBP6 (GTP binding protein 6): enables, IDA PMID:34135319
- MALSU1 (mitochondrial assembly of ribosomal large subunit 1): enables, IDA PMID:28892042; IBA
- MIEF1 (mitochondrial elongation factor 1): enables, IDA PMID:28892042; IDA PMID:30215512
- MPV17L2 (MPV17 mitochondrial inner membrane protein like 2): enables, IDA PMID:24948607
- MRM2 (mitochondrial rRNA methyltransferase 2): enables, IDA PMID:34135320
- MTERF4 (mitochondrial transcription termination factor 4): enables, IDA PMID:34135318; IDA PMID:34135319; IDA PMID:34135320
- MTG2 (mitochondrial ribosome associated GTPase 2): enables, IDA PMID:32652011; IMP PMID:33283228; IDA PMID:34135318; IDA PMID:34135319; 1 more
- NDUFAB1 (NADH:ubiquinone oxidoreductase subunit AB1): enables, IDA PMID:28892042
- NSUN4 (NOP2/Sun RNA methyltransferase 4): enables, IDA PMID:34135318; IDA PMID:34135319; IDA PMID:34135320
- SMIM26 (small integral membrane protein 26): enables, IDA PMID:40578345
